Organism: Homo sapiens
Source: SynGO

Annotated genes (1):
- TENM2;TENM3;TENM4;TENM1: PMID 22426000 (intacttissue, em, confocal, knockout, rnai, antibody)

Synaptic term: postsynaptic spectrin-associated cytoskeleton organization
GO term: GO:0099190
